Organism: Homo sapiens
Source: Rat Genome Database disease ontology annotations
Evidence codes: IAGP association of genotype and phenotype

Genes annotated directly (1):
- FLII (FLII actin remodeling protein): IAGP from ClinVar; IAGP from OMIM; IAGP from ClinVar PMID:10862770; 1 more

Disease: dilated cardiomyopathy 2J
A dilated cardiomyopathy characterized by onset of heart failure within the first year of life, with severely reduced left ventricular ejection fractions that has material basis in homozygous or compound heterozygous mutation in the FLII gene on chromosome 17p11.2.
Identifier: DOID:0061414
Synonyms: CMD2J; Dilated Cardiomyopathy 2J
Parent terms: is a autosomal recessive disease; is a dilated cardiomyopathy
